Organism: Homo sapiens
Source: Enrichr library GO Biological Process 2026
Set type: genes annotated to a Gene Ontology biological process
Resource: http://www.geneontology.org/

Genes (12):
- PHAX (phosphorylated adaptor for RNA export)
- PKP1 (plakophilin 1)
- METTL3 (methyltransferase 3, N6-adenosine-methyltransferase complex catalytic subunit)
- ZCCHC17 (zinc finger CCHC-type containing 17)
- NRDE2 (NRDE-2, necessary for RNA interference, domain containing)
- METTL4 (methyltransferase 4, N6-adenosine)
- QKI (QKI, KH domain containing RNA binding)
- TENT2 (terminal nucleotidyltransferase 2)
- IGF2BP2 (insulin like growth factor 2 mRNA binding protein 2)
- NAF1 (nuclear assembly factor 1 ribonucleoprotein)
- FXR1 (FMR1 autosomal homolog 1)
- PKP3 (plakophilin 3)

Gene set: Negative Regulation of RNA Catabolic Process (GO:1902369)
